Organism: Homo sapiens
Source: Enrichr library Rummagene kinases
Set type: gene sets mined from supplementary tables of open-access papers
Resource: https://rummagene.com/

Genes (27):
- MAP2K3 (mitogen-activated protein kinase kinase 3)
- EIF2AK2 (eukaryotic translation initiation factor 2 alpha kinase 2)
- PTEN (phosphatase and tensin homolog)
- RAB6D (RAB6D, member RAS oncogene family)
- PTPN11 (protein tyrosine phosphatase non-receptor type 11)
- RAB5A (RAB5A, member RAS oncogene family)
- PTGS2 (prostaglandin-endoperoxide synthase 2)
- RAN (RAN, member RAS oncogene family)
- RALA (RAS like proto-oncogene A)
- RAB13 (RAB13, member RAS oncogene family)
- RALB (RAS like proto-oncogene B)
- RAB6C (RAB6C, member RAS oncogene family)
- RAB2A (RAB2A, member RAS oncogene family)
- RAB4A (RAB4A, member RAS oncogene family)
- RAB5B (RAB5B, member RAS oncogene family)
- RAB5C (RAB5C, member RAS oncogene family)
- PTK2 (protein tyrosine kinase 2)
- RAD17 (RAD17 checkpoint clamp loader component)
- PTPN12 (protein tyrosine phosphatase non-receptor type 12)
- RAB1A (RAB1A, member RAS oncogene family)
- RAB6A (RAB6A, member RAS oncogene family)
- RAB27B (RAB27B, member RAS oncogene family)
- RGL2 (ral guanine nucleotide dissociation stimulator like 2)
- RAB27A (RAB27A, member RAS oncogene family)
- RAF1 (Raf-1 proto-oncogene, serine/threonine kinase)
- RAB3A (RAB3A, member RAS oncogene family)
- RAB3B (RAB3B, member RAS oncogene family)

Gene list: PMC3470785-NIHMS377161-supplement-6.pdf-8-MAPK3 MAPK3
Study: PMC3470785
